Organism: Homo sapiens
Source: Gene Ontology annotations
Aspect: molecular function
Evidence codes: IBA biological aspect of ancestor; IDA direct assay; IEA electronic annotation; IMP mutant phenotype; ISS sequence or structural similarity

Genes annotated directly (9):
- CHRNG (cholinergic receptor nicotinic gamma subunit): enables, ISS
- GRID2 (glutamate ionotropic receptor delta type subunit 2): enables, IDA (part of synaptic signaling via neuropeptide; occurs in Purkinje cell; occurs in postsynaptic density membrane) PMID:24357660; IBA
- CHRND (cholinergic receptor nicotinic delta subunit): enables, IDA (occurs in neuromuscular junction) PMID:11435464; IMP (occurs in neuromuscular junction) PMID:11435464
- GABRA2 (gamma-aminobutyric acid type A receptor subunit alpha2): enables, IDA PMID:22711532; IMP PMID:22711532; IBA
- GRIA1 (glutamate ionotropic receptor AMPA type subunit 1): enables, ISS (part of synapse assembly; occurs in dendritic spine membrane); IBA; IEA
- CHRNB1 (cholinergic receptor nicotinic beta 1 subunit): enables, IDA (occurs in neuromuscular junction) PMID:7531341; IMP (occurs in neuromuscular junction) PMID:7531341; IEA
- CHRNE (cholinergic receptor nicotinic epsilon subunit): enables, IDA (occurs in neuromuscular junction) PMID:7531341; IMP (occurs in neuromuscular junction) PMID:7531341; ISS
- CHRNA1 (cholinergic receptor nicotinic alpha 1 subunit): enables, IDA (occurs in neuromuscular junction) PMID:9221765; IMP (occurs in neuromuscular junction) PMID:9221765
- GRID1 (glutamate ionotropic receptor delta type subunit 1): enables, ISS (part of synaptic signaling via neuropeptide; occurs in dopaminergic neuron; occurs in postsynaptic density membrane); IBA; IEA

Genes annotated directly: enables, IEA (11):
- CHRNA10 (cholinergic receptor nicotinic alpha 10 subunit)
- CHRNA9 (cholinergic receptor nicotinic alpha 9 subunit)
- CHRNB4 (cholinergic receptor nicotinic beta 4 subunit)
- GABRB1 (gamma-aminobutyric acid type A receptor subunit beta1)
- GABRB2 (gamma-aminobutyric acid type A receptor subunit beta2)
- GABRB3 (gamma-aminobutyric acid type A receptor subunit beta3)
- GABRD (gamma-aminobutyric acid type A receptor subunit delta)
- GABRR2 (gamma-aminobutyric acid type A receptor subunit rho2)
- GLRA1 (glycine receptor alpha 1)
- GLRA2 (glycine receptor alpha 2)
- GLRB (glycine receptor beta)

Genes annotated directly: enables, IBA; IEA (12):
GABRA1, GABRA3, GABRA4, GABRA5, GABRA6, GABRG2, GABRG3, GRIK2, GRIK5, GRIN2C, GRIN2D, GRIN3A

Genes annotated directly: enables, IBA (11):
- GABRE (gamma-aminobutyric acid type A receptor subunit epsilon)
- GABRG1 (gamma-aminobutyric acid type A receptor subunit gamma1)
- GRIA2 (glutamate ionotropic receptor AMPA type subunit 2)
- GRIA3 (glutamate ionotropic receptor AMPA type subunit 3)
- GRIA4 (glutamate ionotropic receptor AMPA type subunit 4)
- GRIK1 (glutamate ionotropic receptor kainate type subunit 1)
- GRIK3 (glutamate ionotropic receptor kainate type subunit 3)
- GRIK4 (glutamate ionotropic receptor kainate type subunit 4)
- GRIN2A (glutamate ionotropic receptor NMDA type subunit 2A)
- GRIN2B (glutamate ionotropic receptor NMDA type subunit 2B)
- GRIN3B (glutamate ionotropic receptor NMDA type subunit 3B)

Further genes annotated to more specific terms (9):
- CHRNA2 (cholinergic receptor nicotinic alpha 2 subunit)
- CHRNA4 (cholinergic receptor nicotinic alpha 4 subunit)
- CHRNA5 (cholinergic receptor nicotinic alpha 5 subunit)
- CHRNB2 (cholinergic receptor nicotinic beta 2 subunit)
- CHRFAM7A (CHRNA7 (exons 5-10) and FAM7A (exons A-E) fusion)
- CHRNB3 (cholinergic receptor nicotinic beta 3 subunit)
- CHRNA6 (cholinergic receptor nicotinic alpha 6 subunit)
- CHRNA3 (cholinergic receptor nicotinic alpha 3 subunit)
- CHRNA7 (cholinergic receptor nicotinic alpha 7 subunit)

GO term: transmitter-gated monoatomic ion channel activity involved in regulation of postsynaptic membrane potential
Any transmitter-gated ion channel activity that is involved in regulation of postsynaptic membrane potential.
Identifier: GO:1904315
Parent terms: is a transmitter-gated monoatomic ion channel activity
Child terms with annotated genes: acetylcholine-gated monoatomic cation-selective channel activity (17)
